generalized dystonia
Homo sapiens, Rat Genome Database disease ontology annotations

A dystonia that affects most or all of the body.

Identifier: DOID:0050835
Synonyms: fragments of torsion dystonia; idiopathic familial dystonia; idiopathic non-familial dystonia; symptomatic torsion dystonia
Parent terms: is a dystonia
Child terms with annotated genes: Dystonia Musculorum Deformans (4)
Evidence codes: IAGP association of genotype and phenotype; ISS sequence or structural similarity

Genes annotated directly (18):
- ADCY5 (adenylate cyclase 5): IAGP from ClinVar PMID:11310626; IAGP from ClinVar PMID:24700542
- ATM (ATM serine/threonine kinase): IAGP from ClinVar PMID:23807571
- ATP1A3 (ATPase Na+/K+ transporting subunit alpha 3): IAGP from ClinVar PMID:15260953; IAGP from ClinVar PMID:18675996; IAGP from ClinVar PMID:20301294
- CACNA1A (calcium voltage-gated channel subunit alpha1 A): ISS from MouseDO
- DCTN1 (dynactin subunit 1): IAGP from ClinVar PMID:25741868
- DRD1 (dopamine receptor D1): IAGP from ClinVar PMID:25741868
- EEF1A2 (eukaryotic translation elongation factor 1 alpha 2): IAGP from ClinVar PMID:25741868
- GLI3 (GLI family zinc finger 3): IAGP from ClinVar PMID:25741868
- GYS2 (glycogen synthase 2): IAGP from ClinVar PMID:25741868
- KCNT1 (potassium sodium-activated channel subfamily T member 1): IAGP from ClinVar PMID:25741868
- LSM7 (LSM7 homolog, U6 small nuclear RNA and mRNA degradation associated): IAGP from ClinVar
- MECP2 (methyl-CpG binding protein 2): IAGP from ClinVar
- MOCS1 (molybdenum cofactor synthesis 1): IAGP from ClinVar PMID:25741868
- MT-ND4 (mitochondrially encoded NADH dehydrogenase 4): IAGP from ClinVar PMID:14581685
- NPC1 (NPC intracellular cholesterol transporter 1): IAGP from ClinVar PMID:10521290
- TH (tyrosine hydroxylase): IAGP from ClinVar PMID:22572540
- THAP1 (THAP domain containing 1): IAGP from ClinVar PMID:25741868
- VPS4A (vacuolar protein sorting 4 homolog A): IAGP from ClinVar

Further genes annotated to more specific terms (3):
- HPCA (hippocalcin)
- TOR1A (torsin family 1 member A)
- TUBB4A (tubulin beta 4A class IVa)
